peripheral B cell tolerance induction
Homo sapiens, Gene Ontology annotations

Tolerance induction of mature B cells in the peripheral lymphoid tissues: the blood, lymph nodes, spleen, and mucosal-associated lymphoid tissue.

Identifier: GO:0002451
Synonyms: peripheral B lymphocyte tolerance induction; peripheral B-cell tolerance induction; peripheral B-lymphocyte tolerance induction
Parent terms: is a peripheral tolerance induction; is a B cell tolerance induction; is a B cell mediated immunity
Aspect: biological process
Evidence codes: IDA direct assay

Genes annotated directly (1):
- HLA-G (major histocompatibility complex, class I, G): involved in, IDA PMID:24453251
